Organism: Homo sapiens
Source: miEAA, miRPathDB GO Biological process mature

microRNAs (14):
- hsa-miR-1-3p
- hsa-miR-10a-3p
- hsa-miR-181a-5p
- hsa-miR-200b-3p
- hsa-miR-200c-3p
- hsa-miR-203a-3p
- hsa-miR-206
- hsa-miR-222-3p
- hsa-miR-223-3p
- hsa-miR-31-3p
- hsa-miR-429
- hsa-miR-448
- hsa-miR-7-1-3p
- hsa-miR-98-3p

microRNA set: embryonic camera-type eye morphogenesis
